microRNA set: negative regulation of immune system process (GO:0002683)
Species: Rattus norvegicus
Database: miEAA, GO Annotations indirect mature

microRNAs (4):
rno-miR-1-3p, rno-miR-320-3p, rno-miR-206-3p, rno-miR-101a-3p
